polyclonal hypergammaglobulinemia
Rattus norvegicus, Alliance of Genome Resources disease annotations

Identifier: DOID:2344
Parent terms: is a plasma protein metabolism disease
Evidence codes: IEA electronic annotation

Associated genes (1):
- Copg1 (coat protein complex I subunit gamma 1): implicated via orthology, IEA based on Copg1 (Mmu)
